Transcription factor: GATAD2B (GATA zinc finger domain containing 2B)
Species: Homo sapiens
Database: ChEA3 tissue library, prostate
Content: genes co-expressed with the factor in samples of this tissue

Co-expressed genes (300):
SNX27 RPRD2 POGZ SPEN ARID1A ASH1L MEF2D ETV3 ARNT DDI2 SLC25A44 ZKSCAN8 TUT4 FOXJ2 MCL1 RP11-216N14.7 PRDM2 ODAD2 PROSER3 BCAS2P2 RP4-728D4.3 CTBP2P8 GRID1 ARHGEF11 ST8SIA6
NBPF10 YLPM1 SLC17A7 BCL9 RP5-1198O20.5 RP1-21O18.3 RNF169 AL365181.1 AL049794.1 CFAP221 CREBBP PCDHB16 RPL5P4 MINDY1 ATXN2 RNF115 NBPF19 SRGAP1 MACF1 FAM222B PHACTR4 POU5F1P4 YY1AP1 SLF2 KIF19
CTD-2547L16.3 RIT1 SH2D2A CTC-539A10.7 AL365202.1 RP11-454F8.2 CTC-281F24.3 KMT2A RP4-593M8.1 CRTC2 RC3H1 RP11-644F5.10 PTPN7 ELMOD1 AL138479.3 DENND4B PINLYP RP11-759F5.1 GARIN2 PFN1P8 USP6NL CFP UBR4 MIOX RP11-229P13.2
NCOA6 GALNT16 RP11-58E21.1 TRIM33 SYCP1 RP11-475E11.2 RPL7AP15 RP11-603J24.7 NOTCH2 C1orf56 RP4-717I23.2 NIPBL USP24 RP11-124D2.7 TTC34 RP11-363H12.1 NAV1 DNAH10OS RPL26P9 HMGB3P9 DNAJB7 ATF7IP NBPF9 PRR3 ERC1
MROH7-TTC4 FABP2 MRPL53P1 HHIPL1 APLF RP11-492D6.3 PTCHD1 HSPE1P25 TET1 GPATCH8 FOXI3 TCF7L2 ZNF716 ZNF687 INSRR RP11-430H12.2 AGO3 LENEP RP11-346I3.2 CNOT4 RPS3AP12 RP11-347J14.4 PHF21A RP11-74M13.4 ZNF619
TUBGCP4 RP11-403I13.10 RP11-101O6.2 CEP350 RABGAP1L RP5-849H19.2 AKR1B10P2 EP400 RP11-216N14.5 PTPN14 NTRK1 KCNE1 PRRC2C PLEKHO1 RNPC3 RP11-272L13.4 ZNF250 AC000367.1 TMPRSS12 POU2F1 ATP6V0A2 CLLU1 RP11-15J10.8 FCRL3 AP006285.1
AP006285.2 KANSL1 NFAM1 KRT17P7 SHE SRRM1 VPS13D ZC3H12D TBC1D12 CHP2 VSIG8 TAC4 AIM2 CA14 ZNF225 SP140L RP11-568K15.1 SNTN GLRA3 GAB2 PPHLN1 MED13L UBE2L5 ZFP42 MRTFB
TMEM106A MLLT10 EMSY LRRC71 SP1 MDM4 SLAMF6 DRC8 KRT17P5 THEM5 CDC42SE1 CUBN ATAD2B SYT15 BPTF AVPR1A PRDM7 SRCAP SMARCC2 RP11-111M22.2 NUTM2HP TLCD3B VN1R2 NHLRC2 ZFP3
RP11-430G17.1 PAPOLG DET1 SFMBT2 SV2A CLCN6 SLAMF8 TIPE2 NPAP1 GOLGA2P5 HIVEP3 AC131263.1 HIPK1 CCSER2 EPC1 ATXN7 LRRN2 RP11-175P13.3 DBIL5P2 SIK3 ALMS1 RP11-453N18.1 RP11-182I10.2 LRRC74B TUBBP10
ADAR TCL1A PBX1 NRIP2 HIF1AN GTSF1 TCF24 HCN3 LIX1L TRIM73 FCHSD2 TMCO2 INSYN2A KCNN3 TPRXL RBM28 H2BC20P TTLL5 CCNJ NOTCH2NLA FMO5 SYT2 OPRM1 ZBED6 WASF2
RASAL2 OTUD7B TSSC2 DOK6 FCER1A AGO4 CLCA3P FCRL1 VTI1A HTR3B ZNF555 AL360294.1 SETD1B CDNF BAZ2A NFAT5 WAPL RP5-1065J22.2 RLF TRIM66 SLFN12L KHDC4 CD1C ADGRE2 APOC1P1
ESRRG VRTN CYCSP52 RP11-77H9.1 RAB3IP CTD-2311M21.2 CTSS DNAJC16 MTR SYT11 EP300 MTRNR2L2 IGFL4 MYSM1 COX6CP13 LCN15 THEMIS2 RP11-272L13.2 C2CD4D RPS13P2 LHX4 CTD-2010I16.1 FCRL6 MT2P1 KCNC4
